Organism: Caenorhabditis elegans
Source: Gene Ontology annotations
Aspect: cellular component
Evidence codes: IDA direct assay

Genes annotated directly (2):
- rfs-1 (RAD51-like protein 1): part of, IDA PMID:26186187
- rip-1 (RFS-1 Interacting Partner): part of, IDA PMID:26186187

GO term: DNA recombinase mediator complex
A protein complex containing accessory proteins which bind a recombinase (e.g. Rad51) and bind single-stranded DNA (ssDNA), and promote nucleation of the recombinase onto ssDNA through facilitating recombinase-RPA exchange.
Identifier: GO:0033061
Parent terms: is a protein-containing complex
Child terms with annotated genes: Rad51B-Rad51C-Rad51D-XRCC2 complex (1)
